Organism: Homo sapiens
Source: Harmonizome dataset HMDB Metabolites of Enzymes
Set type: metabolite
Association: protein-metabolite associations by manual literature curation
Measurement: association by literature curation

Genes (34):
APOA1, APOA4, APOA5, APOB, APOC3, APOE, CD36, CEL, CES1, CETP, CPT1A, CPT1B, CPT2, DGAT1, DGAT2, LIPA, LIPC, LIPE, LIPF, LIPG, LPL, MGLL, MOGAT1, MOGAT2, MOGAT3,
MTTP, P4HB, PLB1, PNLIP, PNLIPRP1, PNLIPRP2, PNPLA3, PNPLA4, SLC27A1

Set: TG(14:1(9Z)/20:4(5Z,8Z,11Z,14Z)/22:5(7Z,10Z,13Z,16Z,19Z))
Link: http://www.hmdb.ca/metabolites/HMDB48181
